Gene list: Abnormal Chorioallantoic Fusion (MP:0002824)
Species: Mus musculus
Database: Enrichr library KOMP2 Mouse Phenotypes 2022
Set type: genes associated with a phenotype
Resource: https://www.mousephenotype.org/

Genes (11):
- Krit1 (KRIT1, ankyrin repeat containing)
- Folr1 (folate receptor alpha)
- Rad9a (RAD9 checkpoint clamp component A)
- Nr6a1 (nuclear receptor subfamily 6, group A, member 1)
- Mtap (methylthioadenosine phosphorylase)
- Ints10 (integrator complex subunit 10)
- Pigq (phosphatidylinositol glycan anchor biosynthesis, class Q)
- Glmn (glomulin, FKBP associated protein)
- Ipo9 (importin 9)
- Dbn1 (drebrin 1)
- Alg8 (ALG8 alpha-1,3-glucosyltransferase)
